# PRR26

Organism: Homo sapiens
Source: miEAA, miRTarBase mature

microRNAs (9):
hsa-miR-1250-3p hsa-miR-153-5p hsa-miR-218-1-3p hsa-miR-3662 hsa-miR-5696 hsa-miR-579-3p hsa-miR-659-3p hsa-miR-664b-3p hsa-miR-6853-3p
